Organism: Homo sapiens
Source: miEAA, TransmiR Transcription factors precursor

microRNAs (10):
- hsa-mir-10396a
- hsa-mir-12136
- hsa-mir-3121
- hsa-mir-3128
- hsa-mir-3648-2
- hsa-mir-554
- hsa-mir-661
- hsa-mir-6794
- hsa-mir-6825
- hsa-mir-7976

microRNA set: AHRR
